Organism: Nakaseomyces glabratus CBS 138
Source: Gene Ontology annotations
Aspect: biological process
Evidence codes: IEA electronic annotation

Genes annotated directly (2):
- CAGL0J05544g: acts upstream of or within, IEA
- CAGL0L07788g: acts upstream of or within, IEA

Further genes annotated to more specific terms (16):
CAGL0F00517g, CAGL0J07172g, PFY1, CAGL0M12595g, CAGL0G04895g, CAGL0K07095g, CAGL0J08206g, CAGL0B02035g, CAGL0F00671g, CAGL0H00891g, CAGL0I02750g, CAGL0L12144g, COF1, CAGL0G07909g, CAGL0G09735g, CAGL0L05390g

GO term: actin filament organization
A process that is carried out at the cellular level which results in the assembly, arrangement of constituent parts, or disassembly of cytoskeletal structures comprising actin filaments. Includes processes that control the spatial distribution of actin filaments, such as organizing filaments into meshworks, bundles, or other structures, as by cross-linking.
Identifier: GO:0007015
Synonyms: actin filament organisation
Parent terms: is a supramolecular fiber organization; part of actin cytoskeleton organization
Child terms with annotated genes: actin polymerization or depolymerization (6); actin nucleation (7); actin crosslink formation (1); actin filament bundle organization (4); actin filament branching (1); actomyosin contractile ring assembly actin filament organization (1)
